Pelizaeus-Merzbacher disease, connatal form
Homo sapiens, Orphanet rare diseases and associated genes

The connatal form of Pelizaeus-Merzbacher disease (PMD) is the most severe form of PMD.

Identifier: ORPHA:280210
Parent terms: is a Pelizaeus-Merzbacher disease

Associated genes (1):
- PLP1 (proteolipid protein 1): disease-causing germline mutation(s), PMID:20301361
